Compounds and their targets, DrugCentral
Organism: Haemophilus influenzae

cefdinir: Penicillin-binding protein 3 (pbp3; enzyme)
cefditoren pivoxil: Penicillin-binding protein 3 (pbp3; enzyme)
ceftibuten: Penicillin-binding protein 3 (pbp3; enzyme)
